Transcription factor: ZNF660 (zinc finger protein 660)
Species: Homo sapiens
Database: ChEA3 tissue library, urinary
Content: genes co-expressed with the factor in samples of this tissue

Co-expressed genes (300):
RFTN2, ZNF677, RP11-386I23.1, ABHD18, RP11-111M22.2, SENP7, CFAP107, QTMAN, GPALPP1, DNAJB7, SYCP1, ZNF568, RPLP0P2, CYP20A1, ABI2, ZC3H8, USP8, ZFP14, ZNF549, ZNF835, CLHC1, DDX50P1, CLLU1, ASZ1, MYCBPAP,
SLIRP-OT1, OTUD6A, AF111168.1, OR7D2, RP1-217P22.2, CTCFL, ZNF426, CIMIP5, PCDHGA8, AP4S1, CTD-2206N4.4, MLANA, PLEKHD1, SAG, RP11-310N16.1, GRM6, CYP1A2, NPHP3, PAPOLG, ZNF470, C3orf62, ZNF793, TMPRSS12, RP11-169L17.3, GPR82,
RP11-58E21.1, ZNF26, MOGAT3, SCAI, ZNF347, ZNF506, ZNF788P, KIR3DX1, DRC9, C12orf76, FAM9C, SNX29P2, ZNF268, RP11-730A19.5, NPFFR1, ZC3H12D, ZNF490, ZKSCAN3, NPHP1, DRAXIN, OPRD1, ZNF674, KCNA7, ZNF669, RNF115,
RP11-15G8.1, THAP6, TMEM236, CD160, CORIN, C2orf81, TSPAN19, ORC4, TCF23, ZNF492, OR51E2, LGI1, RP11-44F14.1, RP3-499B10.3, ZNF397, IARS2P1, ZNF726, CCDC30, ZNF843, PINLYP, TCEANC2, ZNF619, AGBL4, LRRC37A5P, RP11-307A17.2,
NLRP12, RP11-74M13.4, ABHD1, RP11-809N15.3, CCDC158, WHAMMP2, CEP63, RBM22P2, GALR1, ZNF273, KIN, AC010886.2, ZNF844, PRORY, CTD-2521M24.4, RP11-805L22.2, RP11-390M11.1, GRM7, ASB18, HNRNPA1P54, FAM227A, EFCAB5, ZBTB8B, FBXO48, UQCRHL,
ZMYM6, NEK5, GK5, PRR23C, PAAF1, XPNPEP3, STRC, HELB, OLA1P3, FRRS1L, SLC13A5, FAM186A, LRCH3, CTD-2554C21.2, ELOCP33, ZNF429, FAM9B, FAM221A, PCDHA9, TFDP2, CEP43, S100PBP, ZNF774, CHST6, POU5F1B,
NCMAP, MBD5, PUS10, SLC26A8, NWD1, TLCD3B, FBXO36, MITD1, ZNF570, LY9, ZNF264, CNKSR3, GUSBP5, SPP2, SERPINA10, FADS6, CEACAM8, IHO1, SPMIP5, SCYL3, KCNB1, CCR4, RP11-624J6.2, RPL29P25, ZNF605,
OPRM1, SLC19A4P, SNIP1, KIAA1328, GVQW1, PDZD9, LIPT1, RP5-994D16.11, AC063976.7, GRIK2, SLC4A8, CFLAR, CCDC27, AGBL2, CA6, ZNF665, HAMP, KCTD19, TMEM266, ZFP82, DRC8, CRYBB2P1, CIROZ, POLN, PRLHR,
ADGRD2, RP11-231P20.6, KLHL6, GTF2IRD2, HAUS3, ZNF430, VWC2, SLC25A45, ZNF891, RP11-551L14.4, RP11-483G21.3, RP11-597D13.7, AC004076.7, SCN3B, ZNF814, SLC24A4, TTC16, AK9, PTGES3L, CFAP97D1, FFAR1, XKR4, CNR2, RNFT2, ARL11,
LRTOMT, ALG9, EIF4E, A1BG, C1orf141, SLC27A5, SFT2D2, LCTL, MPLKIP, ZNF253, RP11-586D19.1, ARSG, NIBAN3, PPIL3, IMPG2, DNAL1, CCDC81, BMPR1A, BCL2L14, MPV17L, ABRAXAS1, PCDHB1, SLC9B1, NANOGP1, RASGRP4,
DELEC1, C2orf68, CRX, LYRM4, C8orf34, ZNF431, ANGEL2, MEFV, RP1L1, AL590235.1, ZNF250, CHRNB4, KIF6, RP5-1000K24.2, ARHGAP28, MTO1, P2RX5-TAX1BP3, UNGP1, CFAP221, ELMOD3, FAM151B, ZNF20, ZNF606, TVP23A, HINFP,
BEND2, SVOP, TMEM239, DNAH7, MGAT4EP, ZNHIT3, PDE11A, CA5B, ANKRD45, ZNF141, AGO3, CIBAR1P2, CD226, CASP16P, SSBP2, LRRC74B, ZNF829, RP1-34L19.1, MRPS17P1, FABP2, RAD51D, WDR93, MASP2, RP11-270M14.1, LRRC49
